Organism: Homo sapiens
Source: Harmonizome dataset HMDB Metabolites of Enzymes
Set type: metabolite
Association: protein-metabolite associations by manual literature curation
Measurement: association by literature curation

Genes (34):
- LPL (lipoprotein lipase)
- APOA5 (apolipoprotein A5)
- LIPC (lipase C, hepatic type)
- LIPA (lipase A, lysosomal acid type)
- SLC27A1 (solute carrier family 27 member 1)
- LIPE (lipase E, hormone sensitive type)
- PNLIP (pancreatic lipase)
- DGAT2 (diacylglycerol O-acyltransferase 2)
- DGAT1 (diacylglycerol O-acyltransferase 1)
- APOA1 (apolipoprotein A1)
- MOGAT1 (monoacylglycerol O-acyltransferase 1)
- PNPLA4 (patatin like domain 4, phospholipase and triacylglycerol lipase)
- MOGAT2 (monoacylglycerol O-acyltransferase 2)
- MTTP (microsomal triglyceride transfer protein)
- CPT2 (carnitine palmitoyltransferase 2)
- CES1 (carboxylesterase 1)
- CPT1A (carnitine palmitoyltransferase 1A)
- CPT1B (carnitine palmitoyltransferase 1B)
- MOGAT3 (monoacylglycerol O-acyltransferase 3)
- PNPLA3 (patatin like domain 3, 1-acylglycerol-3-phosphate O-acyltransferase)
- CEL (carboxyl ester lipase)
- CETP (cholesteryl ester transfer protein)
- MGLL (monoglyceride lipase)
- PNLIPRP2 (pancreatic lipase related protein 2 (gene/pseudogene))
- PNLIPRP1 (pancreatic lipase related protein 1)
- APOE (apolipoprotein E)
- LIPF (lipase F, gastric type)
- APOB (apolipoprotein B)
- APOC3 (apolipoprotein C3)
- CD36 (CD36 molecule (CD36 blood group))
- P4HB (prolyl 4-hydroxylase subunit beta)
- LIPG (lipase G, endothelial type)
- PLB1 (phospholipase B1)
- APOA4 (apolipoprotein A4)

Gene set: TG(18:1(11Z)/20:1(11Z)/18:4(6Z,9Z,12Z,15Z))
Link: http://www.hmdb.ca/metabolites/HMDB49318
